Phenotype: chemical compound accumulation: increased (malic acid)
Species: Saccharomyces cerevisiae S288C
Database: Saccharomyces Genome Database phenotype annotations
Parent terms: is a chemical compound accumulation: increased

Genes whose perturbation gives this phenotype (5):
- DHH1 (DExD/H-box ATP-dependent RNA helicase DHH1): null, classical genetics, 3 times higher than wildtype PMID:19183481
- LSM1 (Lsm1p): null, classical genetics, 6 times higher than wildtype PMID:19183481
- MDH3 (malate dehydrogenase MDH3): overexpression, classical genetics, malate production is about 3-fold that of wild type PMID:18344340
- PAT1 (deadenylation-dependent mRNA-decapping factor PAT1): null, classical genetics, 2 times higher than wildtype PMID:19183481
- VID24 (glucose-induced degradation complex subunit VID24): null, classical genetics PMID:26983942
